# decreased circulating interleukin-6 level

Organism: Rattus norvegicus
Source: Rat Genome Database, Mammalian Phenotype annotations

reduction in the amount in the blood of a cytokine that stimulates the growth and differentiation of B-cells and is also a growth factor for hybridomas and plasmacytomas, and is produced by many different cells including T-cells, monocytes and fibroblasts

Genes whose perturbation gives this phenotype (1):
- Dpp4 (dipeptidylpeptidase 4): PMID:19327106

Identifier: MP:0008597
Synonyms: decreased circulating B cell stimulatory factor-2 level; decreased circulating B-cell differentiation factor level; decreased circulating B-cell differentiation factor-2 level; decreased circulating B-cell stimulatory factor 2 level; decreased circulating B-cell stimulatory factor-2 level; decreased circulating BSF-2 level
Parent terms: is a abnormal circulating interleukin-6 level; is a decreased circulating interleukin level
